transferase activity, transferring alkyl or aryl (other than methyl) groups
Escherichia coli K-12, Gene Ontology annotations

Catalysis of the transfer of an alkyl or aryl (but not methyl) group from one compound (donor) to another (acceptor).

Identifier: GO:0016765
Synonyms: transferase activity, transferring alkyl or aryl groups, other than methyl groups
Parent terms: is a transferase activity
Child terms with annotated genes: 6,7-dimethyl-8-ribityllumazine synthase activity (1); 3-deoxy-7-phosphoheptulonate synthase activity (3); 3-phosphoshikimate 1-carboxyvinyltransferase activity (1); cystathionine gamma-synthase activity (1); cysteine synthase activity (3); dihydropteroate synthase activity (1); glutathione transferase activity (8); hydroxymethylbilane synthase activity (1); methionine adenosyltransferase activity (1); prenyltransferase activity (7); riboflavin synthase activity (1); spermidine synthase activity (1); thiamine-phosphate diphosphorylase activity (1); alkylglycerone-phosphate synthase activity (1); 3-deoxy-8-phosphooctulonate synthase activity (1); UDP-N-acetylglucosamine 1-carboxyvinyltransferase activity (1); corrinoid adenosyltransferase activity (2); quinolinate synthetase A activity (1); thermospermine synthase activity (1); tRNA-uridine aminocarboxypropyltransferase activity (1); spermine synthase activity (1); cadaverine aminopropyltransferase activity (1); tRNA dimethylallyltransferase activity (1)
Aspect: molecular function
Evidence codes: IDA direct assay; IEA electronic annotation; IMP mutant phenotype

Genes annotated directly (3):
- cmoB (tRNA U34 carboxymethyltransferase): enables, IDA PMID:23676670; IEA
- entB (enterobactin synthase component B): enables, IMP PMID:9214294
- ubiA (4-hydroxybenzoate octaprenyltransferase): enables, IDA PMID:8155731; IEA

Genes annotated directly: enables, IEA (9):
aroA, cyoE, ispU, menA, miaA, murA, nadA, selU, yhfS

Further genes annotated to more specific terms (29):
- ispB (all-trans-octaprenyl-diphosphate synthase)
- metB (O-succinylhomoserine(thiol)-lyase/O-succinylhomoserine lyase)
- thiE (thiamine phosphate synthase)
- yfcF (glutathione S-transferase YfcF)
- btuR (cobinamide/cobalamin adenosyltransferase)
- yghU (disulfide reductase/organic hydroperoxide reductase)
- kdsA (3-deoxy-D-manno-octulosonate 8-phosphate synthase)
- speE (spermidine synthase)
- ribE (6,7-dimethyl-8-ribityllumazine synthase)
- aroG (3-deoxy-7-phosphoheptulonate synthase, Phe-sensitive)
- yncG (putative glutathione S-transferase YncG)
- cysM (cysteine synthase B)
- gstB (glutathione S-transferase GstB)
- yqjG (glutathionyl-hydroquinone reductase YqjG)
- aroH (3-deoxy-7-phosphoheptulonate synthase, Trp-sensitive)
- yfcG (disulfide bond oxidoreductase YfcG)
- folP (dihydropteroate synthase)
- cysK (cysteine synthase A)
- aroF (3-deoxy-7-phosphoheptulonate synthase, Tyr-sensitive)
- hemC (hydroxymethylbilane synthase)
- ubiX (flavin prenyltransferase)
- tapT (tRNA 3-amino-3-carboxypropyltransferase)
- eutT (putative ethanolamine utilization cobalamin adenosyltransferase)
- ygcU (putative FAD-containing dehydrogenase)
- gstA (glutathione S-transferase GstA)
- yibF (glutathione transferase-like protein YibF)
- ribC (riboflavin synthase)
- metK (methionine adenosyltransferase)
- ispA (geranyl diphosphate/farnesyl diphosphate synthase)
